Organism: Homo sapiens
Source: Harmonizome dataset Allen Brain Atlas Prenatal Human Brain Tissue Gene Expression Profiles
Set type: tissue
Association: gene-tissue associations by differential expression of gene across tissues
Measurement: gene expression by microarray

High expression (507):
ITGB3, TP53I11, CBS, ACBD6, MYL4, OBSCN, NUAK1, LRRC37B, KRT32, HPS4, ZBTB45, GBF1, STAC2, GRIK3, ADGRB2, CIDEA, TPRXL, DLC1, ADCY1, ITPK1, TMEM145, PRRC2A, PPP1R12B, LOC100129291, SORCS1,
NXPH3, DSCAML1, LRRC4, NKX2-5, DNMT3L, CHGA, SLIT1, RCAN1, ABCA2, COL16A1, SIK1, DACT3, KBTBD11, RRN3P3, SMG6, HAS3, LINC00482, MGLL, RAPH1, POMT1, NPAS2, GPD1L, SPRR4, KAT6B, KRABD3,
ARHGAP44, ALX4, FGF18, TLE4, SYT6, SPSB1, AGAP1, RAB20, ATP2C2, USP6NL, RNF112, ZBTB40, NMT2, PNMT, GAGE6, SEZ6, PPP1R1B, GNS, VN1R64P, LPAL2, DAP, OR2AK2, ADAT2, CHERP, HTR2B,
SF3B3, BFSP2, TSKU, CLDN23, ETV5, PDZD2, CDH3, GAGE12J, CACNG1, KCNF1, TTC9B, PPIEL, OSBPL10, RIOX1, BICD1, LOC645937, GTPBP1, UBXN6, RBFOX3, OSBP2, AICDA, LINC01001, KHSRP, HDGFL1, OSBPL6,
ENG, GRM3, KAZN, SPOP, STARD5, AHDC1, AKAP7, H2AJ, PLAU, TMPRSS13, LMTK3, AP1G2, LSM11, FBXW7, MAU2, SLC17A7, RNF103, SLC6A9, ZFYVE28, HTR1A, FRK, TECPR2, CABP1, TMEM178A, TMEM63C,
RGS6, COX7A1, WASF1, OCA2, USP20, KRT34, FAM181B, HS3ST4, ATG2A, PTPN7, MICAL2, IQSEC2, CLASRP, UBALD1, RFLNB, TSPAN1, ATP2A1, SCARB1, DAGLA, RTEL1, CLSTN1, ADGRB1, CPLX1, TRMT2A, NMRAL1,
SMCO4, ATP2B2, RPTOR, PCDH12, TBR1, RAD9A, CADM4, ZNF500, OTC, KCTD12, TBC1D8, EPB41L4A, IKBKG, NR2F2-AS1, ASPHD2, ZNF329, FMN2, NEURL1B, RPAP1, FRMPD3, UBTF, WNT7B, TMEM132A, CPLX3, ATRN,
NRCAM, ZNF574, SRRM2, KRT33B, SOX5, MOGS, CHD8, ANKRD33B, IL27RA, SPATA19, COLCA1, HRH2, GPR4, ZNF526, GZMK, KCNMA1, CALR, QPCTL, CXCR5, IQCF3, CYP26A1, ZRSR2, NUDC, HCRTR1, APC2,
ANKRD11, UPF1, NLGN2, PLEKHH2, DLG3, CTNND2, KIAA1217, ATXN2L, CTXN1, KLF2, KCNN2, MYH13, RPS12, USP2, COL28A1, GDPD5, RPL31P11, KRT31, NDRG1, UBE2QL1, NGEF, GARNL3, ETV6, SPATA31F3, DGKD,
NADSYN1, ADRA2A, NPIPB15, EFNA5, PRKAR2B, USP11, ZNF506, HSPA12A, KCNG1, PTPN23, PIANP, DIRAS1, NPTX1, NKX2-6, TMEM120B, TEX11, ELFN2, GPR153, BACE2, GAK, CNTFR, UBR4, HIP1R, WDR4, BCL11A,
SH2D4A, CPVL, CNTN2, ULK3, BCORL1, GABRG3, FAM81A, RTP5, TMEM45B, KCNE2, TIMP2, TRPM3, ATG9A, RBM19, TACC2, ACBD4, KCNC4, LRRC15, SMYD5, PLXNA2, B3GAT1, TMEM171, RYR3, CRYM, NR6A1,
CD1D, SH2D1A, FAM13A-AS1, ABCB9, MLIP, KHDC3L, POU5F1, PRM3, TMEM185A, MARCHF3, STAG3L2, CAMK2G, TRIM46, PPARD, MAP3K8, PRR12, PRPF6, RBFOX1, PRINS, ARG1, LOC283788, HMGXB3, MITF, NRL, MAN2A2,
LMO7, ADTRP, SRRM4, KCNH2, TAS2R14, PRRT2, PIEZO2, LOC730234, SLC8A3, PHLDB3, CASTOR3P, ZNF385B, DOP1B, LRRC38, MGC12916, KCTD1, ARMH1, PFKL, PI4KB, IKZF4, FAM106A, IL18RAP, ITPKA, STARD13, C1QTNF4,
CISH, RPRML, PCDHGA9, LY6G5C, CDAN1, PCSK5, ZDHHC22, NFIX, PLCL2, CYP26B1, TPRX1, MYO1E, JCAD, MTMR4, PNPLA3, RASIP1, CC2D1A, KPNA6, BLOC1S3, IGSF21, COLQ, IRF2BP2, ZNF587, SYVN1, SVOPL,
SLFN13, CNTNAP5, RBM6, DOK6, KCNB2, USP42, UNC13C, KCNJ4, CARD10, ARL17A, FAM184A, LOC79160, IFFO1, CARTPT, LRRIQ3, LOC100133150, ADORA2A-AS1, PRSS47P, SIMC1, BICD2, FKBP5, TSC2, TBC1D9B, HCRTR2, KLHL26,
CARMIL3, FGD1, SF3A1, LINC02908, TIGAR, RPL32, FAP, AFDN, SLIRP-OT1, NOS2, SEMA3E, SEMA6C, GRM6, GRIN2B, HRH4, FOXF1, GTF2A1, LOC441124, DYNC2I1, SKIC2, PCK2, CCSAP, PPP1R10, NLGN1, FAM168B,
SPHK1, IL21, TM9SF4, PHRF1, MRGPRX4, ZGLP1, ARSB, ATRIP, ZNF629, GAS2L2, ADCY2, SNAPC4, POU6F1, ZNF789, INSR, SPPL3, OR52K2, DGAT1, FAM234B, DPP4, CARMIL1, ARMH4, TSHZ3, OSBPL3, CYP21A2,
GALNT13, PAPPA2, PLEKHA5, SPTB, ZNF467, LOC150776, COG1, ZNF775, TUBGCP6, FLJ30901, LINC00265, DNM1P46, DHRS9, RBM10, ITSN1, ZNF446, RASGEF1C, SOCS6, SIPA1L1, PHF2, GLG1, BAIAP2-DT, PHACTR1, KIR3DL1, OR1A1,
ZNF213, COL12A1, SMARCA2, LEFTY1, VSTM2B, NFIA, BRSK1, LRRC37BP1, C2CD4B, TOP3A, RGS7, DMP1, SLAMF7, IPCEF1, DIPK2B, GRIK5, ADAMTS14, SOWAHB, CCDC83, ASPNAT, PKDCC, CMAHP, EZH1, NAA11, ATXN7L1,
CXCR2, GAA, FANCL, ZNF350, ADM2, FABP3, KRT10, PRPF8, GAS7, LZTS1, SPTAN1, BRD3, PRKCE, MBLAC1, COL15A1, ZNF414, OR2S2, ARIH2, GFER, TRPV4, NRIP1, HNRNPUL1, PLAUR, NPIPA5, IQSEC1,
ABL1, EIF1AD, EFNA1, BCAR1, EPOP, GSDMB, OR6C75

Low expression (262):
AK9, TMEM47, CSNK1G3, ING3, MAPK10, METTL15, PSPH, LDAH, DENND1B, CLDND1, HAPSTR1, RABGGTB, PRMT6, TBCK, LEPROT, STARD3NL, LOC653653, UGDH, OGFRL1, NEK1, SMIM15, SLC25A16, TMEM126B, TC2N, OSTC,
SLC30A5, RFX3, OSTCP2, TUBE1, CYP39A1, KNTC1, COQ5, SPATA13, FANCF, CRLS1, ANAPC13, MTHFD2L, OSTCP1, INO80D, NR3C2, ARMC10, HEATR5A, BTBD3, DPH3P1, LOC100134173, ADAM10, RORA, FZD1, TTC8, ENKUR,
PEX11G, KLK5, TMEM230, MBNL1, YES1, SNX6, MAPK4, SPMIP4, IKZF5, EXTL2, NPHP1, ZCWPW2, EDEM1, CEP120, SPESP1, ACSM3, LOC100272217, GPATCH2, FLRT3, TASOR2, PLK4, FUT8, CD59, AOPEP, MED4,
SRPX, DPH3, SIKE1, SMYD2, ZHX2, SPRING1, CNTNAP2, TNIP2, SLC39A9, SMIM19, PSMD5, WEE2-AS1, MRPS31, IFT70A, ZGRF1, LOC730101, PLP1, FGF14-AS2, LIFR, CDK14, AP1S2, GLO1, PIK3C2A, SPTSSA, POLR2M,
ARID5B, CDC42SE2, PPIL3, PPIP5K2, DNAJC21, MYOZ1, TRAM1, AIDA, CHURC1, SRBD1, TMEM267, RCN2, SPTLC1, GLYATL2, TPMT, ADSL, KCNMB2, GLUL, POLI, COL24A1, HHAT, L3MBTL4, QTRT2, CPOX, SLC16A6,
SFRP2, GABPA, PCOLCE2, POLR2K, DYRK4, RLIG1, PCSK6, RAB5A, SLMAP, TPGS2, RAVER2, MSH2, HMGN5, SNCAIP, TMX1, ATP6V1G1, PLEKHA8, MRPL32, URB1-DT, NHLRC3, DNAJC19, LOC100132831, CCDC25, NSUN7, TEX30,
CXorf38, ZDHHC13, GALNT7, PABPC5, NIPSNAP2, HSPA14, SPTLC2, LIN52, APBB2, BTN2A2, SLC16A6P1, DNAI4, TARS1, ELAVL2, CENPL, TEAD1, ALG5, ATP10D, IGFBP5, FGF2, RNASE4, RSRC1, YOD1, NOTCH4, LOC338620,
GCNT2, CFL2, ZSCAN12, ELF1, COL4A6, UBE2NL, CCDC160, LSMEM1, ERI2, TWSG1, FAM218A, FNTA, PRELID3B, GAS2, TMEM165, NRAS, TMEM263, SLIT2, SVIP, YTHDC2, MAP3K2, MMGT1, TNFRSF10B, SGCD, MBIP,
CHUK, AURKA, RGS20, CRISPLD1, SLITRK2, SLC24A3, DNAJA1, NUDT15, PLA2G12A, RPGR, UFM1, URM1, SPG11, TMEM154, LRRIQ1, LOC644422, LTA4H, CYREN, ADH5, APOO, ANKRD13A, CFAP69, STOML2, ARMC10P1, ZBBX,
SUV39H2, CYP4A11, PRRG4, SLC50A1, ANO5, YME1L1, TXNRD3, DCTN6, DDX60, PARPBP, TRIP12, GNG10, KDELR2, COG6, ZNF22, IRAK1BP1, METTL8, SLC39A10, RNF34, ABCC4, EEF1E1, SH3RF1, SNX3, TCTN3, LOC100131360,
TMEM164, LOC646890, GASK1B, ZNF607, ANGPT1, PPP1R1C, DCAF17, ZNF320, NR2F6, HSPD1, ESYT3, MPHOSPH6

Set: SP in posterosuperior (dorsal) parietal cortex
